Organism: Homo sapiens
Source: Harmonizome dataset GeneRIF Biological Term Annotations
Set type: biological term
Association: gene-biological term associations from literature-supported statements describing functions of genes
Measurement: association by literature curation

Genes (13):
- NES (nestin)
- PDGFB (platelet derived growth factor subunit B)
- PDGFRB (platelet derived growth factor receptor beta)
- COL1A1 (collagen type I alpha 1 chain)
- LRP1 (LDL receptor related protein 1)
- TP53 (tumor protein p53)
- RARB (retinoic acid receptor beta)
- SOX2 (SRY-box transcription factor 2)
- CD34 (CD34 molecule)
- PTGS2 (prostaglandin-endoperoxide synthase 2)
- APOD (apolipoprotein D)
- MIR205 (microRNA 205)
- CTSK (cathepsin K)

Gene set: protuberans
